# male sex differentiation (GO:0046661)

Organism: Homo sapiens
Source: miEAA, GO Annotations indirect mature

microRNAs (123):
- hsa-miR-4252
- hsa-miR-548aq-3p
- hsa-miR-1279
- hsa-miR-6873-3p
- hsa-miR-6504-5p
- hsa-miR-496
- hsa-miR-548ah-3p
- hsa-miR-124-3p
- hsa-miR-101-3p
- hsa-miR-6504-3p
- hsa-miR-6849-3p
- hsa-miR-548ae-3p
- hsa-miR-548o-5p
- hsa-miR-6771-3p
- hsa-miR-6869-5p
- hsa-miR-1285-3p
- hsa-miR-885-5p
- hsa-miR-612
- hsa-miR-548bb-3p
- hsa-miR-766-3p
- hsa-miR-3152-5p
- hsa-miR-30a-5p
- hsa-miR-7703
- hsa-miR-4668-3p
- hsa-miR-4460
- hsa-miR-6860
- hsa-miR-939-3p
- hsa-miR-4794
- hsa-miR-664a-5p
- hsa-miR-548am-5p
- hsa-miR-548ac
- hsa-miR-6781-3p
- hsa-miR-661
- hsa-miR-3129-3p
- hsa-miR-548i
- hsa-miR-4645-5p
- hsa-miR-548ar-5p
- hsa-miR-548x-3p
- hsa-miR-548ak
- hsa-miR-188-3p
- hsa-miR-548aj-3p
- hsa-miR-410-3p
- hsa-miR-192-5p
- hsa-miR-508-5p
- hsa-miR-548ae-5p
- hsa-miR-548b-5p
- hsa-miR-656-5p
- hsa-miR-548bb-5p
- hsa-miR-2682-3p
- hsa-miR-3912-5p
- hsa-miR-432-3p
- hsa-miR-7110-3p
- hsa-miR-548t-3p
- hsa-miR-365b-3p
- hsa-miR-6817-3p
- hsa-miR-548y
- hsa-miR-6514-5p
- hsa-miR-4423-5p
- hsa-miR-3681-5p
- hsa-miR-3942-3p
- hsa-miR-548n
- hsa-miR-5189-5p
- hsa-miR-153-3p
- hsa-miR-335-5p
- hsa-miR-4673
- hsa-miR-548j-5p
- hsa-miR-4641
- hsa-miR-548a-5p
- hsa-miR-548h-3p
- hsa-miR-6720-5p
- hsa-miR-548aq-5p
- hsa-miR-215-5p
- hsa-miR-548d-5p
- hsa-miR-320a-3p
- hsa-miR-548aa
- hsa-miR-6512-3p
- hsa-miR-548as-5p
- hsa-miR-30e-5p
- hsa-miR-548t-5p
- hsa-miR-605-5p
- hsa-miR-6849-5p
- hsa-miR-548ap-5p
- hsa-miR-4724-5p
- hsa-miR-196a-3p
- hsa-miR-144-3p
- hsa-miR-548w
- hsa-miR-548am-3p
- hsa-miR-4793-3p
- hsa-miR-1227-3p
- hsa-miR-122b-5p
- hsa-miR-559
- hsa-miR-5583-5p
- hsa-miR-548c-3p
- hsa-miR-30d-5p
- hsa-miR-548z
- hsa-miR-130b-3p
- hsa-miR-3064-5p
- hsa-miR-6836-3p
- hsa-miR-548j-3p
- hsa-miR-548ay-5p
- hsa-miR-19b-3p
- hsa-miR-548ad-5p
- hsa-miR-3151-3p
- hsa-miR-198
- hsa-miR-548h-5p
- hsa-miR-548ap-3p
- hsa-miR-6787-3p
- hsa-miR-30c-5p
- hsa-miR-4670-3p
- hsa-miR-7849-3p
- hsa-miR-4653-3p
- hsa-miR-548az-5p
- hsa-miR-548c-5p
- hsa-miR-548ab
- hsa-miR-5586-3p
- hsa-miR-548d-3p
- hsa-miR-3187-5p
- hsa-miR-4727-3p
- hsa-miR-149-5p
- hsa-miR-30b-5p
- hsa-miR-582-5p
- hsa-miR-365a-3p
- hsa-miR-548au-5p
